Organism: Caenorhabditis elegans
Source: WormCat

Genes (3):
brf-1, pafo-1, ruvb-2

Category: Transcription: general machinery: other
